# G protein-coupled ATP receptor activity

Organism: Sus scrofa
Source: Gene Ontology annotations
Aspect: molecular function
Evidence codes: IBA biological aspect of ancestor; IEA electronic annotation

Combining with ATP and transmitting the signal across the membrane by activating an associated G-protein; promotes the exchange of GDP for GTP on the alpha subunit of a heterotrimeric G-protein complex.

Genes annotated directly (2):
- P2RY1 (purinergic receptor P2Y1): enables, IBA
- P2RY11 (purinergic receptor P2Y11): enables, IEA; IBA

Identifier: GO:0045031
Parent terms: is a G protein-coupled purinergic nucleotide receptor activity
